# Mirror image foot polydactyly

Organism: Homo sapiens
Source: Human Phenotype Ontology gene annotations

Mirror image duplication of digits affecting the feet.

Genes with this phenotype in their diseases (1):
- PITX1 (paired like homeodomain 1): clubfoot (OMIM:119800, 2/3)

Identifier: HP:0010691
Synonyms: Mirror image duplication of toes
Parent terms: is a Foot polydactyly; is a Mirror image polydactyly
